Set: Tryptophan metabolism(Mus musculus)
Species: Mus musculus (genes given as human orthologs)
Database: Harmonizome dataset WikiPathways Pathways 2014
Link: http://www.wikipathways.org/instance/WP79_r79761
Set type: pathway

Genes (43):
- CYP2F1 (cytochrome P450 family 2 subfamily F member 1)
- DHCR24 (24-dehydrocholesterol reductase)
- ACAT1 (acetyl-CoA acetyltransferase 1)
- TDO2 (tryptophan 2,3-dioxygenase)
- CYP1A2 (cytochrome P450 family 1 subfamily A member 2)
- CYP2E1 (cytochrome P450 family 2 subfamily E member 1)
- GCDH (glutaryl-CoA dehydrogenase)
- ALDH2 (aldehyde dehydrogenase 2 family member)
- AOC1 (amine oxidase copper containing 1)
- IDO1 (indoleamine 2,3-dioxygenase 1)
- CYP1A1 (cytochrome P450 family 1 subfamily A member 1)
- HAAO (3-hydroxyanthranilate 3,4-dioxygenase)
- ALDH1A1 (aldehyde dehydrogenase 1 family member A1)
- MAOB (monoamine oxidase B)
- MDM2 (MDM2 proto-oncogene)
- RNF25 (ring finger protein 25)
- INMT (indolethylamine N-methyltransferase)
- DDC (dopa decarboxylase)
- ACMSD (aminocarboxymuconate semialdehyde decarboxylase)
- ALDH1A2 (aldehyde dehydrogenase 1 family member A2)
- HADH (hydroxyacyl-CoA dehydrogenase)
- CYP7B1 (cytochrome P450 family 7 subfamily B member 1)
- AOX1 (aldehyde oxidase 1)
- CYP2J2 (cytochrome P450 family 2 subfamily J member 2)
- CYP1B1 (cytochrome P450 family 1 subfamily B member 1)
- UBR5 (ubiquitin protein ligase E3 component n-recognin 5)
- UBE3A (ubiquitin protein ligase E3A)
- CYP2C18 (cytochrome P450 family 2 subfamily C member 18)
- ECHS1 (enoyl-CoA hydratase, short chain 1)
- CAT (catalase)
- AANAT (aralkylamine N-acetyltransferase)
- OGDH (oxoglutarate dehydrogenase)
- PRMT1 (protein arginine methyltransferase 1)
- ALDH9A1 (aldehyde dehydrogenase 9 family member A1)
- ALDH3A2 (aldehyde dehydrogenase 3 family member A2)
- HSD17B10 (hydroxysteroid 17-beta dehydrogenase 10)
- CYP4F12 (cytochrome P450 family 4 subfamily F member 12)
- WARS1 (tryptophanyl-tRNA synthetase 1)
- CYP19A1 (cytochrome P450 family 19 subfamily A member 1)
- KYNU (kynureninase)
- AFMID (arylformamidase)
- AADAT (aminoadipate aminotransferase)
- TPH1 (tryptophan hydroxylase 1)
